Gene list: up LS 10min LPS vs ctrl RAW264.7 macrophage (Mouse) [20222745]
Species: Mus musculus
Database: Enrichr library SILAC Phosphoproteomics
Study: PMID:20222745
Set type: proteins whose phosphorylation changes after a perturbation
Resource: http://amp.pharm.mssm.edu/lib/keacommandline.jsp

Genes (118):
- Dnajc2 (DnaJ heat shock protein family (Hsp40) member C2)
- Kpna3 (karyopherin subunit alpha 3)
- Rpl30 (ribosomal protein L30)
- Nek3 (NIMA (never in mitosis gene a)-related expressed kinase 3)
- Eif2s2 (eukaryotic translation initiation factor 2 subunit 2 beta)
- Hnrnpu (heterogeneous nuclear ribonucleoprotein U)
- Nkap (NFKB activating protein)
- Lig1 (ligase I, DNA, ATP-dependent)
- Srsf11 (serine and arginine-rich splicing factor 11)
- Ap3d1 (adaptor-related protein complex 3, delta 1 subunit)
- Eif3b (eukaryotic translation initiation factor 3, subunit B)
- Gtpbp1 (GTP binding protein 1)
- Dnajc5 (DnaJ heat shock protein family (Hsp40) member C5)
- Dync1li1 (dynein cytoplasmic 1 light intermediate chain 1)
- H1f5 (H1.5 linker histone, cluster member)
- Ddx46 (DEAD box helicase 46)
- Mtdh (metadherin)
- Srrm2 (serine/arginine repetitive matrix 2)
- Gpatch2 (G patch domain containing 2)
- H1f4 (H1.4 linker histone, cluster member)
- Spout1 (SPOUT domain containing methyltransferase 1)
- Psma3 (proteasome subunit alpha 3)
- Plekho2 (pleckstrin homology domain containing O2)
- Ptpn18 (protein tyrosine phosphatase, non-receptor type 18)
- Larp1 (La ribonucleoprotein 1, translational regulator)
- Eps15 (EGFR pathway substrate 15)
- Dis3l2 (DIS3 like 3'-5' exoribonuclease 2)
- Reps1 (RalBP1 associated Eps domain containing protein)
- Nucks1 (nuclear casein kinase and cyclin-dependent kinase substrate 1)
- Pdpk1 (3-phosphoinositide dependent protein kinase 1)
- Arhgap30 (Rho GTPase activating protein 30)
- Washc2 (WASH complex subunit 2)
- Tex264 (testis expressed gene 264 ER-phagy receptor)
- Slx9 (SLX9 ribosome biogenesis factor)
- Mtbp (MDM2 binding protein)
- Ercc6l (excision repair cross-complementing rodent repair deficiency complementation group 6 like)
- Jun (Jun proto-oncogene, AP-1 transcription factor subunit)
- Cdk12 (cyclin dependent kinase 12)
- Ddx55 (DEAD box helicase 55)
- Mcm2 (minichromosome maintenance complex component 2)
- Ripk2 (receptor (TNFRSF)-interacting serine-threonine kinase 2)
- Pi4ka (phosphatidylinositol 4-kinase alpha)
- Gnl1 (guanine nucleotide binding protein-like 1)
- Gpatch4 (G patch domain containing 4)
- St13 (suppression of tumorigenicity 13)
- Nipbl (NIPBL cohesin loading factor)
- Eef1d (eukaryotic translation elongation factor 1 delta)
- Nrbf2 (nuclear receptor binding factor 2)
- Htatsf1 (HIV TAT specific factor 1)
- Fth1 (ferritin heavy polypeptide 1)
- Tfdp1 (transcription factor Dp 1)
- Myh9 (myosin, heavy polypeptide 9, non-muscle)
- Npm1 (nucleophosmin 1)
- Stk3 (serine/threonine kinase 3)
- Pdcd4 (programmed cell death 4)
- Chka (choline kinase alpha)
- Chd4 (chromodomain helicase DNA binding protein 4)
- KIAA1522
- RP23-198E14.7
- Tmem87a (transmembrane protein 87A)
- Pag1 (phosphoprotein associated with glycosphingolipid microdomains 1)
- Wee1 (WEE 1 homolog 1 (S. pombe))
- Nrbp1 (nuclear receptor binding protein 1)
- Arhgef1 (Rho guanine nucleotide exchange factor 1)
- Arhgef6 (Rac/Cdc42 guanine nucleotide exchange factor 6)
- Sde2 (SDE2 telomere maintenance homolog (S. pombe))
- Abcf1 (ATP-binding cassette, sub-family F member 1)
- Mta3 (metastasis associated 3)
- Eif5b (eukaryotic translation initiation factor 5B)
- Azi2 (5-azacytidine induced gene 2)
- Brd2 (bromodomain containing 2)
- Prkag2 (protein kinase, AMP-activated, gamma 2 non-catalytic subunit)
- Ralbp1 (ralA binding protein 1)
- Cit (citron)
- Prrc2a (proline-rich coiled-coil 2A)
- Nop56 (NOP56 ribonucleoprotein)
- Clns1a (chloride channel, nucleotide-sensitive, 1A)
- Pdia6 (protein disulfide isomerase associated 6)
- Lcp1 (lymphocyte cytosolic protein 1)
- Map3k20 (mitogen-activated protein kinase kinase kinase 20)
- Zfc3h1 (zinc finger, C3H1-type containing)
- Fam76b (family with sequence similarity 76, member B)
- Pgk1 (phosphoglycerate kinase 1)
- Tfg (Trk-fused gene)
- Ndrg2 (N-myc downstream regulated gene 2)
- H1f3 (H1.3 linker histone, cluster member)
- Canx (calnexin)
- Hipk1 (homeodomain interacting protein kinase 1)
- Ybx1 (Y box protein 1)
- Eif3j1 (eukaryotic translation initiation factor 3, subunit J1)
- Rps6 (ribosomal protein S6)
- RP23-306D20.2
- Acaca (acetyl-Coenzyme A carboxylase alpha)
- Macir (macrophage immunometabolism regulator)
- Sik3 (SIK family kinase 3)
- Ssrp1 (structure specific recognition protein 1)
- KIAA0226
- Eif4g1 (eukaryotic translation initiation factor 4, gamma 1)
- Lnpk (lunapark, ER junction formation factor)
- Pak4 (p21 (RAC1) activated kinase 4)
- Eif4b (eukaryotic translation initiation factor 4B)
- Pa2g4 (proliferation-associated 2G4)
- Afdn (afadin, adherens junction formation factor)
- Srrm1 (serine/arginine repetitive matrix 1)
- Fkbp15 (FK506 binding protein 15)
- Ppp4r2 (protein phosphatase 4, regulatory subunit 2)
- Ybx3 (Y box protein 3)
- Rnf20 (ring finger protein 20)
- Lmna (lamin A)
- Fnbp4 (formin binding protein 4)
- Lrrfip1 (leucine rich repeat (in FLII) interacting protein 1)
- Arglu1 (arginine and glutamate rich 1)
- Ctr9 (CTR9 homolog, Paf1/RNA polymerase II complex component)
- Nucleolin (nucleolin multifunctional protein)
- Golm1 (golgi membrane protein 1)
- Rbm19 (RNA binding motif protein 19)
- Lig3 (ligase III, DNA, ATP-dependent)
- Chd1 (chromodomain helicase DNA binding protein 1)
